# absent NK cells

Organism: Mus musculus
Source: Mouse Genome Informatics, Mammalian Phenotype annotations of single-gene genotypes

absence of lymphocytes that can spontaneously kill a variety of target cells without prior antigenic activation via germline encoded activation receptors, and also regulate immune responses via cytokine release and direct contact with other cells

Genes whose perturbation gives this phenotype (5):
- Id2 (inhibitor of DNA binding 2): Id2<tm1Ago>/Id2<tm1Ago> PMID:17086188
- Il2rg (interleukin 2 receptor, gamma chain): Il2rg<tm1Cgn>/Il2rg<tm1Cgn> PMID:7831294; Il2rg<tm1Cgn>/Y PMID:7831294; Il2rg<tm1Sug>/Y PMID:8562967; 1 more
- Il6 (interleukin 6): Il6<tm1Mur>/Il6<tm1Mur> PMID:9169772
- Jak3 (Janus kinase 3): Jak3<tm1Tks>/Jak3<tm1Tks> PMID:8777722
- Ikzf1 (IKAROS family zinc finger 1): Ikzf1<tm2Kge>/Ikzf1<tm2Kge> PMID:24013668; Ikzf1<tm2.1Smale>/Ikzf1<tm2.1Smale> PMID:24013668

Identifier: MP:0008046
Synonyms: absence of natural killer cells; absent natural killer cells
Parent terms: is a decreased NK cell number
